# MANSC1

Organism: Homo sapiens
Source: Enrichr library BioPlex 2017
Set type: proteins that physically interact with the named protein or belong to its complex
Resource: http://bioplex.hms.harvard.edu/

Genes (88):
ABCA3, ACVR2B, ADCY6, ANKRD13C, APOE, ATP7B, BET1, BMPR1A, CCPG1, CDC6, CDK17, CLCN7, CMTM4, DAGLB, DIP2A, DIRAS1, DNAJB4, DNAJB5, DNAJB9, DNAJC13, EPHA7, EPHB4, FGFR1, GRK6, HBA2,
JAK1, KIDINS220, KLRG2, LGR4, LRP10, LRP2, MAP4K4, MARK2, MARK3, MARK4, MBLAC2, MINDY1, MRM2, MVB12A, NDFIP1, NFRKB, NISCH, NMU, NOTCH3, NRSN2, NUCB1, NUCB2, PI4K2B, PIK3CA, PIK3CB,
PIK3R2, PKN3, PLEKHB1, PLEKHH3, PTPRF, PTPRS, RABGAP1, RBM14-RBM4, RELT, RHBDD1, RNF13, RNF130, RNF149, RNF34, SBF1, SDCBP, SIRT2, SLC12A9, SLC35F5, SLC39A3, SNX17, SNX3, STARD3, STX5, TAB1,
TAB2, TCAF2, TOM1L1, TP53I11, TRAM2, TSPAN3, TTYH2, USP32, VAMP3, VANGL1, VANGL2, VTI1B, WDR44
